Organism: Homo sapiens
Source: ChEA3 tissue library, cervix
Content: genes co-expressed with the factor in samples of this tissue

Co-expressed genes (300):
CTNNBIP1, ANO1, SH3BP1, COCH, CARD11, ZNF718, FOXA2, AC027612.6, TUBBP5, PRSS3, MALL, ZNF625, TBC1D14, TMEM265, IVL, INPP5A, RP11-618P13.1, FGF11, GPR15LG, ZNF137P, FABP5P7, MAL2, P2RY1, MOCS1, GJB4,
ARL2BP, HOXB4, RAMP2, ZNF256, FAM110A, ZNF710, NCK2, PCDHA12, KIAA0040, NLRP3P1, GJB5, SCEL, PCGF3, CREB1, AP003419.11, HOXA9, MGAT2, IFNWP19, ZNF525, NSFL1C, OVOL1, GJB6, GPN1, SMURF1, IDS,
RIOX1, MYADM, MYL9, RP11-453E17.3, SMAD1, NT5C1B, ETNK2, CSNK2A3, TMEM191A, ABTB3, ZNF883, TPM1, STARD5, ZFP92, HOXB3, SPTLC1P1, FREM1, TMEM256-PLSCR3, HOXB2, SBSN, FLG, ACTA2, RP11-204M4.2, RASA4CP, THSD1,
BRD3OS, ANKRD40, SYNJ2BP-COX16, SAA1, MRPS31P4, RP11-794P6.2, ADIRF, RAB1B, C6orf47, MED27, CERS6, ZNF32, ZFP90, OVCA2, ATF7, AC098826.5, RAET1L, RP11-1223D19.2, RASA4DP, CRISPLD1, ZNF337, LIAT1, CYP4F35P, CD27, AC093724.2,
AC092835.2, RPL7L1P1, ANKRD6, RP11-1277A3.2, SORD2P, GASK1A, ZNF57, HNRNPA1P62, CLCA3P, PTCHD3P1, BMS1P10, HOXA7, HSD3BP5, KCNE2, THBS4, CD177, ACTG2, RP11-17M15.2, SELENON, UNC119B, MTURN, C16orf46, HOXA3, RP1-152L7.5, FAM90A1,
FAM91A1, TPTE2P1, TEX21P, CTD-2666L21.1, ERICH2, LCE3D, UGT2B7, HLA-H, PAX9, HNRNPA1P57, RP11-402P6.9, ZNF275, TP53TG3D, RP11-611L7.2, HLF, PTENP1, AC012501.3, C1QTNF9B, UBE2Q2P16, RP11-611O2.3, BBOF1, LINC03124, YTHDF3, AC244489.1, RP13-33H18.1,
SVIL2P, HOXA1, CA3, SLC16A12, RP11-475I24.9, REP15, LINC00431, XYLT1, RP13-726E6.2, TEKT4, HSD3BP4, TMEM61, RAB27B, ADAMTS17, ST13P20, KRT2, SEC16B, ERLEC1P1, CYP4F25P, RP11-346J10.2, FAM91A3P, RPL23AP1, NRXN2, RPL23AP49, AF011889.5,
MUCL3, IGKV2-30, CILP, UGT1A6, RP11-248C1.3, GAS6, ALDH3B2, NOS2, RP11-50E11.2, NCOR1P1, NPIPA8, ADAMTS19, MARK1, BMS1P12, CLCA4, ADAD2, CYP4F29P, IQUB, CKS1BP7, RP11-478C6.2, IGKV1-6, GLUD2, RPSAP41, IGKV2D-28, OR2C3,
TMEM191B, RP11-322E11.6, ADH1A, RP11-848P1.9, OR2A20P, SCN3A, MUC3A, TSSK1B, ATE1OSP, MFAP3L, RP11-844P9.2, ZNF702P, AC243587.1, HMGN2P5, RP11-262H14.11, KCTD14, MLEC, ADGRF5, KRT78, STAB2, RTL1, DPT, ANKRD20A5P, CDC42EP3, DDIT4L,
DES, TTC6, IGKC, ACOT6, KIZ, CCL27, CCL14, AC010547.9, AGAP9, RP11-211N8.3, ADAM21, SMIM10L2A, RP11-119D9.4, OR1H1P, SMPDL3B, RP11-343C2.9, ENPP7P4, RP11-266K4.1, RP11-96C23.11, HLA-J, RPL23AP34, SYT14P1, FAM86FP, ADH1C, FADD,
FAM90A26, LMOD1, RP11-255H23.2, PI16, PGR, RP11-236F9.2, CDRT15, RAB40AL, RP4-631H13.6, KRTAP5-2, HSD3B1, FIGNL2, UBE2L4, ECSCR, FXYD6, IGFBP7, CDR1, AP002884.2, SAA2-SAA4, RFLNA, CLEC3B, GUCY2C, AC096579.13, WEE2, GPR55,
ZP3RP, GPR146, RP11-795F19.5, IFITM4P, HMGN2P15, FAM90A2P, ZNF415, DSG1, MIPEPP3, KRT1, RP11-141C7.2, SIGLEC6, RIMBP2, RP11-123K3.4, CALML3, ZNF729, RP11-903H12.5, PKHD1L1, RP11-15B24.3, C1QTNF3-AMACR, KRTDAP, BMS1P21, AL365273.1, IGKJ3, MICE

Transcription factor: MAX (MYC associated transcriptional regulator X)
